Organism: Homo sapiens
Source: Enrichr library PFOCR Pathways 2023
Set type: genes read from a pathway figure of a published paper
Resource: https://pfocr.wikipathways.org/

Genes (12):
FOXO1, FYN, IRF3, MAK, MAL, MKKS, MYD88, SMAD2, SMAD3, SMAD4, TRAF3, TRAF6

Gene set: PMC7751760 F5
Study: PMC7751760
